Organism: Homo sapiens
Source: Harmonizome dataset TISSUES Curated Tissue Protein Expression Evidence Scores
Set type: tissue
Association: protein-tissue associations by integrating evidence from manual literature curation
Measurement: association by literature curation

Genes (11):
BARX1 CLPTM1 FGD1 HMX1 LDB1 PITX2 PITX3 SHOX2 SUPT3H TNIP1 VSX1

Gene set: craniofacial region
Relating to both the face and the cranium. (BRENDA Tissue and Enzyme Source Ontology, BTO_0003370)
